Organism: Mus musculus (genes given as human orthologs)
Source: Harmonizome dataset MPO Gene-Phenotype Associations
Set type: phenotype
Association: gene-phenotype associations from phenotyping studies of knockout mice
Measurement: association by various assays depending on phenotype

Genes (61):
RECQL4, EN1, FOXC1, FREM2, ZBTB16, RUNX2, HOXA13, FSTL1, HOXD13, TBX15, IFT88, SP3, ACVR1, CYP51A1, LMBR1, CTSK, GJA1, CHSY1, MKS1, BMPR1B, WNT7A, TBX5, INPP5E, HOXD12, NPR3,
HS6ST1, CHST11, ALKBH1, DLX6, SC5D, WDR19, LRP5, CHUK, EVX2, GLCE, GAS1, IRF6, CBFB, RSPO2, DLX5, MYO10, SALL4, IHH, SFN, FBN1, HOXD11, FMN1, TP63, JAG2, ROR2,
ZEB1, SOX11, RAI1, PLAGL1, PSTPIP2, GDF5, GLI3, FBN2, FGFR1, SHH, PORCN

Set: abnormal phalanx morphology
any structural anomaly of any of the long bones of the digits (Mammalian Phenotype Ontology, MP_0005306)
Link: http://www.informatics.jax.org/searches/Phat.cgi?id=MP:0005306
